# immunologic deficiency syndromes; severe combined immunodeficiency

Organism: Homo sapiens
Source: Harmonizome dataset GAD Gene-Disease Associations
Set type: disease
Association: gene-disease associations curated from genetic association studies
Measurement: genetic association by data aggregation from genome-wide association and other genetic association studies

disease cluster belonging to disease group immune (Genetic Association Database)

Genes (13):
- RAG1 (recombination activating 1)
- WAS (WASP actin nucleation promoting factor)
- IL2RG (interleukin 2 receptor subunit gamma)
- LIG4 (DNA ligase 4)
- JAK3 (Janus kinase 3)
- DCLRE1C (DNA cross-link repair 1C)
- BTK (Bruton tyrosine kinase)
- XIAP (X-linked inhibitor of apoptosis)
- RAG2 (recombination activating 2)
- CD40LG (CD40 ligand)
- SH2D1A (SH2 domain containing 1A)
- UNG (uracil DNA glycosylase)
- AICDA (activation induced cytidine deaminase)
